Gene set: ampkalpha
Species: Homo sapiens
Database: Harmonizome dataset GeneRIF Biological Term Annotations
Set type: biological term
Association: gene-biological term associations from literature-supported statements describing functions of genes
Measurement: association by literature curation

Genes (12):
- PRKAA2 (protein kinase AMP-activated catalytic subunit alpha 2)
- LEPR (leptin receptor)
- PPARG (peroxisome proliferator activated receptor gamma)
- AKT1 (AKT serine/threonine kinase 1)
- NOTCH1 (notch receptor 1)
- STK11 (serine/threonine kinase 11)
- PRKAA1 (protein kinase AMP-activated catalytic subunit alpha 1)
- ATM (ATM serine/threonine kinase)
- TP53 (tumor protein p53)
- PTPA (protein phosphatase 2 phosphatase activator)
- IGF1 (insulin like growth factor 1)
- EGFR (epidermal growth factor receptor)
